Organism: Macaca mulatta
Source: Gene Ontology annotations
Aspect: molecular function
Evidence codes: IEA electronic annotation

Genes annotated directly (2):
- APELA: enables, IEA
- APLN: enables, IEA

GO term: apelin receptor binding
Binding to an apelin receptor.
Identifier: GO:0031704
Synonyms: APJ receptor binding
Parent terms: is a neuropeptide receptor binding
